Roussy-Levy syndrome ORPHA:3115
Homo sapiens, Enrichr library Orphanet Augmented 2021

Set type: genes associated with a disease
Resource: http://www.orphadata.org/

Genes (102):
- MPZ (myelin protein zero)
- COL15A1 (collagen type XV alpha 1 chain)
- LMOD1 (leiomodin 1)
- ZBTB47 (zinc finger and BTB domain containing 47)
- SIRPA (signal regulatory protein alpha)
- CTSB (cathepsin B)
- ZCCHC24 (zinc finger CCHC-type containing 24)
- TIMP2 (TIMP metallopeptidase inhibitor 2)
- DES (desmin)
- PLPP7 (phospholipid phosphatase 7 (inactive))
- CYP27A1 (cytochrome P450 family 27 subfamily A member 1)
- CSPG4 (chondroitin sulfate proteoglycan 4)
- MRGPRF (MAS related GPR family member F)
- TNS1 (tensin 1)
- ITGA7 (integrin subunit alpha 7)
- BMP1 (bone morphogenetic protein 1)
- ECM1 (extracellular matrix protein 1)
- COL6A1 (collagen type VI alpha 1 chain)
- FAM20C (FAM20C golgi associated secretory pathway kinase)
- OLFML3 (olfactomedin like 3)
- MMP19 (matrix metallopeptidase 19)
- HSPB6 (heat shock protein family B (small) member 6)
- ACVRL1 (activin A receptor like type 1)
- CYGB (cytoglobin)
- PHC2 (polyhomeotic homolog 2)
- HTRA3 (HtrA serine peptidase 3)
- OLFML2B (olfactomedin like 2B)
- CAVIN3 (caveolae associated protein 3)
- CTSK (cathepsin K)
- PDGFRB (platelet derived growth factor receptor beta)
- RCN3 (reticulocalbin 3)
- NES (nestin)
- C11orf96 (chromosome 11 open reading frame 96)
- IGFBP7 (insulin like growth factor binding protein 7)
- COL8A2 (collagen type VIII alpha 2 chain)
- STK32B (serine/threonine kinase 32B)
- CST3 (cystatin C)
- RAB3IL1 (RAB3A interacting protein like 1)
- CYBRD1 (cytochrome b reductase 1)
- ARHGEF40 (Rho guanine nucleotide exchange factor 40)
- PCOLCE (procollagen C-endopeptidase enhancer)
- SMIM10 (small integral membrane protein 10)
- PLXND1 (plexin D1)
- PEA15 (proliferation and apoptosis adaptor protein 15)
- DDR2 (discoidin domain receptor tyrosine kinase 2)
- MMP2 (matrix metallopeptidase 2)
- ENG (endoglin)
- SNX33 (sorting nexin 33)
- RAB7B (RAB7B, member RAS oncogene family)
- EDNRB (endothelin receptor type B)
- RHOQ (ras homolog family member Q)
- OAF (out at first homolog)
- CTSL (cathepsin L)
- ADGRA2 (adhesion G protein-coupled receptor A2)
- CUEDC1 (CUE domain containing 1)
- ZNF521 (zinc finger protein 521)
- NID1 (nidogen 1)
- COL6A2 (collagen type VI alpha 2 chain)
- HTRA1 (HtrA serine peptidase 1)
- TIMP3 (TIMP metallopeptidase inhibitor 3)
- MMP14 (matrix metallopeptidase 14)
- TSPAN4 (tetraspanin 4)
- PLOD1 (procollagen-lysine,2-oxoglutarate 5-dioxygenase 1)
- PXDC1 (PX domain containing 1)
- PMP22 (peripheral myelin protein 22)
- MCAM (melanoma cell adhesion molecule)
- LGALS1 (galectin 1)
- ARAP3 (ArfGAP with RhoGAP domain, ankyrin repeat and PH domain 3)
- TCN2 (transcobalamin 2)
- EFEMP2 (EGF-like fibulin extracellular matrix protein 2)
- CCN3 (cellular communication network factor 3)
- SRPX (sushi repeat containing protein X-linked)
- ATOH8 (atonal bHLH transcription factor 8)
- VIM (vimentin)
- HSPB2 (heat shock protein family B (small) member 2)
- GSN (gelsolin)
- MRC2 (mannose receptor C-type 2)
- ANGPTL2 (angiopoietin like 2)
- CCL2 (C-C motif chemokine ligand 2)
- SPP1 (secreted phosphoprotein 1)
- SSC5D (scavenger receptor cysteine rich family member with 5 domains)
- ETV5 (ETS variant transcription factor 5)
- SPARC (secreted protein acidic and cysteine rich)
- CRTAP (cartilage associated protein)
- CSF1 (colony stimulating factor 1)
- THBS2 (thrombospondin 2)
- EMILIN1 (elastin microfibril interfacer 1)
- VAT1 (vesicle amine transport 1)
- DAB2 (DAB adaptor protein 2)
- CNRIP1 (cannabinoid receptor interacting protein 1)
- PLBD2 (phospholipase B domain containing 2)
- C1QTNF5 (C1q and TNF related 5)
- ENPP2 (ectonucleotide pyrophosphatase/phosphodiesterase 2)
- COL5A3 (collagen type V alpha 3 chain)
- HLX (H2.0 like homeobox)
- SPRY2 (sprouty RTK signaling antagonist 2)
- SDC2 (syndecan 2)
- MRAS (muscle RAS oncogene homolog)
- CLEC3B (C-type lectin domain family 3 member B)
- LRP1 (LDL receptor related protein 1)
- CPED1 (cadherin like and PC-esterase domain containing 1)
- RUSC2 (RUN and SH3 domain containing 2)
